Organism: Dictyostelium discoideum
Source: Gene Ontology annotations
Aspect: biological process
Evidence codes: IBA biological aspect of ancestor; IEA electronic annotation; ISS sequence or structural similarity

Genes annotated directly (6):
- pcna (proliferating cell nuclear antigen): acts upstream of or within, ISS
- polA1 (DNA polymerase alpha catalytic subunit): acts upstream of or within, ISS | involved in, IBA
- lig1 (DNA ligase I): involved in, IBA
- DDB_G0291872 (PARP-type zinc finger-containing protein): involved in, IBA
- polD2 (DNA polymerase delta subunit 2): involved in, IEA
- lig3 (BRCT domain-containing protein): involved in, IBA

GO term: lagging strand elongation
The process in which an existing DNA strand is extended in a net 3' to 5' direction by activities including the addition of nucleotides to the 3' end of the strand, complementary to an existing template, as part of DNA replication. Lagging strand DNA elongation proceeds by discontinuous synthesis of short stretches of DNA, known as Okazaki fragments, from RNA primers; these fragments are then joined by DNA ligase. Although each segment of nascent DNA is synthesized in the 5' to 3' direction, the overall direction of lagging strand synthesis is 3' to 5', mirroring the progress of the replication fork.
Identifier: GO:0006273
Parent terms: is a DNA strand elongation involved in DNA replication
Child terms with annotated genes: DNA replication, Okazaki fragment processing (1)
